# Umbilical hernia

Organism: Homo sapiens
Source: DisGeNET, all sources
Class: Disease or Syndrome

Score 0.1 to 0.3 (17):
- ACTL6A (actin like 6A)
- AEBP1 (AE binding protein 1)
- FBN1 (fibrillin 1)
- GLI3 (GLI family zinc finger 3)
- KCNMA1 (potassium calcium-activated channel subfamily M alpha 1)
- PLOD1 (procollagen-lysine,2-oxoglutarate 5-dioxygenase 1)
- SOS1 (SOS Ras/Rac guanine nucleotide exchange factor 1)
- TRPS1 (transcriptional repressor GATA binding 1)
- LTBP4 (latent transforming growth factor beta binding protein 4)
- GMNN (geminin DNA replication inhibitor)
- RIN2 (Ras and Rab interactor 2)
- KMT2E (lysine methyltransferase 2E (inactive))
- NSD1 (nuclear receptor binding SET domain protein 1)
- GNPTAB (N-acetylglucosamine-1-phosphate transferase subunits alpha and beta)
- FRAS1 (Fraser extracellular matrix complex subunit 1)
- FREM2 (FRAS1 related extracellular matrix 2)
- KCNMA1-AS1 (KCNMA1 antisense RNA 1)

Score below 0.1, mostly text-mined (10):
- LIF (LIF interleukin 6 family cytokine)
- OSM (oncostatin M)
- NPIPA1 (nuclear pore complex interacting protein family member A1)
- CAPN9 (calpain 9)
- PLA2G15 (phospholipase A2 group XV)
- ACSS2 (acyl-CoA synthetase short chain family member 2)
- ACCS (1-aminocyclopropane-1-carboxylate synthase homolog (inactive))
- SLC32A1 (solute carrier family 32 member 1)
- NPIPA2 (nuclear pore complex interacting protein family member A2)
- H19-ICR

UMLS: C0019322
